# TG(20:1(11Z)/22:4(7Z,10Z,13Z,16Z)/20:1(11Z))

Organism: Homo sapiens
Source: Harmonizome dataset HMDB Metabolites of Enzymes
Set type: metabolite
Association: protein-metabolite associations by manual literature curation
Measurement: association by literature curation

Genes (34):
- APOB (apolipoprotein B)
- CD36 (CD36 molecule (CD36 blood group))
- P4HB (prolyl 4-hydroxylase subunit beta)
- LPL (lipoprotein lipase)
- CPT2 (carnitine palmitoyltransferase 2)
- APOA5 (apolipoprotein A5)
- MOGAT2 (monoacylglycerol O-acyltransferase 2)
- MGLL (monoglyceride lipase)
- CES1 (carboxylesterase 1)
- DGAT2 (diacylglycerol O-acyltransferase 2)
- LIPF (lipase F, gastric type)
- CETP (cholesteryl ester transfer protein)
- LIPC (lipase C, hepatic type)
- PLB1 (phospholipase B1)
- APOE (apolipoprotein E)
- SLC27A1 (solute carrier family 27 member 1)
- APOA4 (apolipoprotein A4)
- PNLIPRP2 (pancreatic lipase related protein 2 (gene/pseudogene))
- APOA1 (apolipoprotein A1)
- CPT1B (carnitine palmitoyltransferase 1B)
- MOGAT3 (monoacylglycerol O-acyltransferase 3)
- LIPE (lipase E, hormone sensitive type)
- CPT1A (carnitine palmitoyltransferase 1A)
- PNPLA4 (patatin like domain 4, phospholipase and triacylglycerol lipase)
- LIPG (lipase G, endothelial type)
- PNPLA3 (patatin like domain 3, 1-acylglycerol-3-phosphate O-acyltransferase)
- CEL (carboxyl ester lipase)
- APOC3 (apolipoprotein C3)
- PNLIPRP1 (pancreatic lipase related protein 1)
- DGAT1 (diacylglycerol O-acyltransferase 1)
- PNLIP (pancreatic lipase)
- MTTP (microsomal triglyceride transfer protein)
- LIPA (lipase A, lysosomal acid type)
- MOGAT1 (monoacylglycerol O-acyltransferase 1)

Link: http://www.hmdb.ca/metabolites/HMDB50699
